Organism: Homo sapiens
Source: Harmonizome dataset Allen Brain Atlas Prenatal Human Brain Tissue Gene Expression Profiles
Set type: tissue
Association: gene-tissue associations by differential expression of gene across tissues
Measurement: gene expression by microarray

High expression (1168):
AKR1C6P, THBS1, ARMCX2, ST3GAL6, SLC22A7, ESRRB, SPDYE2, MET, IFNA16, HECA, LOC729603, ABCC1, SUGCT, CHST4, BCL2, OR2A4, AMTN, OR2V2, BIN3-IT1, SLC19A4P, CHP1, PRR16, SIGLEC7, LY6G6C, LPAL2,
MIXL1, EVPL, TAAR5, TAF4, KDM4D, LMF2, ZNF16, COQ8A, ANKDD1A, STK31, BCL2L1, KRTAP20-2, LRCH4, GLYATL3, SLC7A5P2, CPTP, ZNF365, KLHL4, TRGV5, FAM50B, ZP2, TMEM105, PABPC1P2, LINC00907, ZNF621,
LILRA4, AKT3, CELA3A, NYX, GPSM1, KCNA6, STC1, OR4A47, PCDHGC4, RBM8A, CDK20, GRK1, IQCJ, PGLS, BACH2, C12orf42, ANKRD34A, FAM184B, ANKRD33, VTN, KRTAP12-2, UBE2O, KLHL28, IBA57, RAPGEFL1,
ARL14, LYG2, OR8H2, MIEF2, HOXC6, GPR68, MAP1S, RNF222, PRKRA, TESK2, PRDM7, PCDHB19P, GRAP2, RPS6KA4, KIRREL3-AS3, KCNG3, KBTBD13, YIPF2, NPBWR2, TAF1L, LINC00115, BANF1, AFMID, TMEM121B, CYP4F12,
ESRP2, ZNF706, INHA, HAS2, SYN1, LINC00598, AARS2, AGRN, CTAG2, KRTAP5-3, CPN1, FLG, KLK7, TRIM54, ZNF70, KRTAP10-6, DEFB115, GHRHR, TSPO, PRSS16, KAAG1, TAS2R41, CLDN4, OR52W1, SH3RF3-AS1,
SLC45A2, FOXE3, XRCC3, RASL11B, CXCL5, ERVMER34-1, PRSS8, CR2, PTGIS, FCER2, KRTAP10-11, ANKRD13B, IGFBP4, PRSS36, RHOU, PISD, DSEL, TAAR8, DFFB, SLC22A10, FFAR1, DPYD, CYP2W1, MS4A13, JAML,
DOT1L, OR8A1, COL27A1, EIF1B, FLJ38576, FOXA3, SLC13A2, OR1J4, RRH, FRG2C, MATCAP2, NKX6-3, TSPO2, GIPR, OR10K1, ANKRD34B, ZNF274, ARRB2, RTBDN, RHO, OR2J2, GNAO1, SLC6A19, PLAC1, TGFB2,
KRTAP12-1, LOC100132644, VCY, KRT71, KRTAP10-2, TRPM5, FUT5, LOC646938, SAT2, INO80B, ASB10, ZNF624, NPM3, RAET1K, OR8G2P, LRRC15, LIMD2, KCNK7, RAP2B, KRTAP5-6, NPY6RP, TACR1, LYZL1, KLHL26, ST6GAL2,
HAAO, AKAP4, ZNF674, ADGRF3, CCL25, LRRC74BNL, FOXJ3, NBPF7P, GML, PLA2G4D, FAM124A, PNPLA5, NKX2-5, IGFN1, ZRANB3, UGT3A2, PNPLA1, CCNYL1, SHISA2, SH3GLB2, KLK3, KRTAP10-3, SH2D2A, SMCO3, LOC440180,
C8A, TRPV6, SCNN1B, SLC25A45, GPRIN1, DTX4, ELMO1, ACTRT1, OR13A1, GDF3, NDST1, IL22RA2, LCN6, KIR2DS4, MYBPH, MIR600HG, GJD3, FAM167B, GH2, KATNIP, ODAPH, JUP, PCBP4, NUTM2E, CCR9,
ZSWIM5, NLGN4Y, OVOL3, REP15, ACSM2B, PEPD, HOXA6, RAB1B, RASA3, AAR2, RBBP8NL, CYB561D1, HOXC4, CYP27B1, VN1R10P, LOC100286946, ADGRD2, MTCL2, PRR13P3, ZNF142, HTR6, GCM1, BLVRA, TNRC6B, SPI1,
POTEA, KRTAP4-12, ILF2, LOC388248, RAB23, GPR119, RFX1, MTHFSD, KCTD7, DHX34, OR2F1, OR10W1, TXNDC2, ZNF185, NPY4R, LOC100131943, E2F4, TRIM62, MDP1, CYB5R2, PGLYRP4, TMEM278, C4BPB, TMEM239, ACTL9,
PRAMEF12, BRDT, MAFG-AS1, RNF215, AQP10, KRT39, LINC00602, OR1S2, TIGD3, LDOC1, AMER3, ZNF414, CDX1, TMEM198, OR56A5, ZNF879, OR10G2, ATN1, SLC25A21-AS1, CLCN1, MASP2, SNX18, CBX3P2, FCRL2, OGFR,
RNF207, SUN5, TTC36, RPL3L, POU2AF2, OR5H1, OR11H12, EXPH5, MEPE, OR10V1, RIMS4, UBE2DNL, ZNF558, CNTN3, OPN4, NAA11, KRTAP11-1, CSNK1G2, PAK4, ZDHHC8, FAM25C, GJB3, MRGPRD, MACROD1, SNAI1,
IL17F, OR5D14, RPUSD1, CSKMT, TTC31, TAAR2, TSPAN10, LOC284825, GPAT2, OR8H1, LOC390760, NPC1, BMS1P2, ARHGAP33, KRTAP10-9, LINC02875, IL17A, ODF4, IGSF23, OR1G1, TCP11L1, RTEL1, SESN2, TMUB1, G6PC1,
GPR15LG, UNC5C, CRYBB3, OR7A17, FLJ32790, PHETA1, TUBB2B, ZNF747, CTSD, AQP4-AS1, R3HDM1, RARA, TEX264, SCGB2B2, LOC644794, ADAM7, TARM1, LZTS1, FUT6, PARP10, GABRP, CD300LB, PRM2, PRSS47P, SORL1,
PATL2, LOC441455, SPEM1, HAGLR, DEFB4A, OPN1MW, KRTAP19-5, PKD1, OR4C16, PLG, SPATA3, DAB2IP, DTX1, ACTL10, TRIM72, IFNL2, ZFP64, SF3A2, TAS2R4, ESPNL, SUMO4, TTTY14, ZNF611, CYP2B6, KRTAP21-1,
NUP62, TNFRSF25, SBF1P1, OCM2, AZU1, HS6ST1, TNFSF14, BCL9, ZC3H12A, EVX1, EMID1, OR2B11, KCNT1, WNT9B, ASTL, SUPT5H, SPEM2, CSF2RB, TSSK1B, CPB1, SLC45A3, CDIP1, NRROS, GPRC5A, FLJ42627,
TRPV4, YPEL1, TPTEP1, CES3, TMEFF2, HHIPL1, RAB38, KRTAP10-8, OR6W1P, ZNF844, KLF11, LINC02076, PGAP3, KRT3, ACP7, P2RY8, SPTBN2, PRSS56, LOC100287525, LOC100288560, XCR1, DEFB132, HMHB1, NCCRP1, C20orf181,
DCP2, IPO13, TUBA4B, SLC66A1, PAX8, SLC5A4, PDIK1L, C1orf159, TUBA3E, CFAP20DC, KBTBD8, CTTNBP2NL, GPR132, OR5M3, CEACAM19, ASMTL-AS1, PTPRCAP, UCN2, MYBPC3, PLA2G2D, DRC5, TAS2R20, PATE3, LOC100128364, LOC646870,
LEFTY1, TCL6, SERHL2, PLSCR3, ARID3C, CEP164, PRB3, IKZF5, OPN1LW, TGIF2LX, SMTNL1, KLHL29, CABP5, ZNF264, MS4A3, GAST, PTGES2-DT, ALDH3B2, OR52L1, LOC100129434, SLC6A15, FSCN2, FAM222B, USP43, FLJ45513,
SMARCA2, MAP3K19, TAF8, ZC3H7B, TBCEL, ERI2, ARPC3P3, CD2, ZBTB18, UNC5A, FCAR, GPR157, SLC22A31, PTH2, ZNF324, ZNF667, TBX10, EPHX4, PRG3, ULBP1, MTERF1, MYMK, MYL2, LINC01106, OR10J5,
SGTA, CCDC122, DNAJC5G, OR3A3, ENTPD2, ZC3H12D, PARL, SIGMAR1, LTA, F9, ZDHHC19, ERICH6, LRRC2, KIAA1614, USP46, LINC01588, SLC30A3, INHBE, OR2M3, ZNF562, KRTAP5-10, ZC2HC1A, C11orf40, HYCC1, TNNT2,
SH3BP1, SSBP3, ATP5MC1P5, CCDC61, IL17RE, SCN4A, CELA2B, NACC1, F2R, CAMKK1, SERPINA10, PITX3, MYO1D, OR2C1, CRACR2B, STARD8, GGN, FRS2, DSC1, MIP, SLAMF9, LIAT1, HAND1, DKFZP434A062, PCDH11X,
KRTAP23-1, ZBED2, OR52N2, YWHAE, LDHAL6A, SIGLEC6, LOC392352, GOLGA6L2, PCGF1, TAF6, PTCH2, IFNL3, PCBP1, MAPK3, DACT1, OLMALINC, HHLA1, LOC100289290, CABIN1, ASB14, CTRL, BORCS8-MEF2B, LOC100129478, ZNF280B, POU2F3,
OR6M1, ID2, LRRC26, OR7D4, SPINDOC, SPRY1, GNRHR, P2RY10, P2RY4, CD3E, LINC01116, MRPS34, PRR15L, KRTAP20-3, C1orf21, RREB1, KIF18B, GJA5, KRT74, ZNF496, PTCRA, TNFAIP2, DCLK3, GRXCR2, AFF3,
LOC441528, VAV2, ORMDL3, PYDC1, PVRIG, UCN3, SPINK4, SPTAN1, KRT4, PP14571, SMA4, OTOF, SLC17A9, KCNJ4, CCR3, OR2M1P, TMEM258, CLDN7, LINC01599, OCSTAMP, WFDC13, GAS8-AS1, WT1-AS, ZNF529, KCNS1,
TMEM125, MINK1, CBLN4, ATXN7L3, PIK3R1, LYPD3, GSTA4, APOA1, PKDCC, OR52A1, KRTAP20-1, CORO7, SUOX, PID1, SLC1A7, NKX2-6, OR5C1, COL9A3, TUBAL3, EPN1, PRCC, OTOR, ZNF239, TBC1D26, BAHD1,
VN1R5, COP1, PROKR2, FERMT2, GRM2, LOC643085, GIPC3, ZNF702P, SNX7, FGD4, ZNF574, SACK1E, PDP1, ABCF2, DLGAP1, WDR81, SLC22A20P, G6PC3, CRHR2, SPATA2L, OR51S1, FGF22, MTMR9LP, OR1F1, SLC27A3,
PIP5K1P1, SLX4, MAFA, ADPRHL1, PRDM6, ZNF627, OSTN, MPP2, DKKL1, SLC35D4, IL2RB, RNF5P1, ADI1, KRTAP2-4, FGF17, DUSP21, TRPV5, AMELY, SHBG, DOK3, POLM, ZFP2, USP30-AS1, SRY, MMACHC,
TENM4, OR8K1, HNF1A, OR51T1, RAB29, CD300LD-AS1, KIF16B, LENG8, MAFF, PPP1R18, INHBC, LOC100130093, CDC50B, VPS53, RSPH6A, H3Y1, TMED6, FABP7, SLC22A23, PANX3, TIMM17B, WFDC10A, ZFPM1, FIMP1, PLXND1,
IPO7, OR10H1, CNNM1, GUCA2A, RIOX1, TBC1D3P5, CCL15, C9orf153, SPRED3, PRF1, GNPNAT1, GLMP, CCND3, OR14A16, CYP2A13, DLL4, OR10A5, BRSK2, NPVF, TIGD1, HSPB6, BAIAP2L1, MESTIT1, RETREG2, OR2Z1,
APCS, SLC22A12, LOC100287704, LIME1, IFNA4, ZNF202, HCAR2, MARK2, SNX22, ANKRD2, KRTAP8-1, PRR23B, CLEC12A, EXOC6B, MROH6, ZNF354A, ZNF324B, GBA3, GDF5, NDOR1, OR51D1, NLN, LINC01530, KLHL8, ELK1,
KLHDC10, ARSJ, PIAS1, OR5M9, B4GALNT2, LINC00626, TYMSOS, FAM241A, ASCL2, GRB7, KLHL21, HMGB3, LINC02913, TUT1, TMEM14EP, PCDHGA8, ALS2, FPR3, TFAP2E, SLC28A3, FAM89B, FAM187B, OR9G1, LOC646719, KCTD13,
CEP85, UNC45B, FKBP1A, QSOX2, SPDYA, NIP7, OR5T2, NDUFS5P2, OR5A2, OR7D2, CDH16, RAB3A, ZSWIM9, SRRM5, KLHL11, CACNA1A, RBMXL3, IFNA1, SREBF2, TUBA3C, WWC1, ASB18, BAHCC1, CAMLG, C4orf36,
PDE4C, DEFB103B, SLC35B4, PABPC3, HAO2, TARS3, TNRC18, KDM8, KLK14, ZNF460, TMEM237, CRLF2, EIF4BP3, KRTAP6-3, DOK5, PAK5, LHB, MYRF-AS1, RNF151, MYRIP, JADE3, HMGCS2, KPRP, SNX20, EPHA3,
ANKRD36BP1, MAGEA5P, NRG4, AP2A1, SPATA25, DCST2, RHOQP3, MBLAC2, GNB3, ROBO1, DHRS11, CSNK1D, VPS9D1, SLC5A11, KRTAP2-3, RHOBTB1, OR52K2, RNF32-DT, UBE2E3, TEDC2, ARL10, CYP1A1, SPATA46, GPR142, SIM1,
CACNB3, LOC100129831, R3HDM2, MRPL37, SLC26A8, ZNF789, SOCS2, SCD5, BEND3P3, CSN1S2AP, KRTAP4-4, SYT8, ZNF2, LAMB2P1, WFS1, TEKT3, ARMC6, TLCD4, TCF23, PFKFB2, TAF5L, DEFB118, CCBE1, PLBD2, NPB,
MC5R, PUS7, TTC28, OR10C1, SLC5A2, NLRP8, GFI1B, GPX5, DAB1, ZNF329, C11orf42, KRTAP12-3, AWAT2, OR10A6, BCORL1, ABI2, SRD5A1, CNKSR2, TNKS2, LCE1F, BEST4, PROM2, LOC650157, PIK3C2B, KRTAP5-4,
IL18RAP, SLC6A6, LACC1, SPMIP3, TOP1MT, TMEM61, TBC1D28, KRTAP10-1, LCE3B, TRPV3, LAX1, WFDC12, CGB2, SUFU, RPLP2, LGSN, COX7A1, NUP50, ABCA11P, ASB15, GANAB, C1QL3, SCNN1D, PPP1R21, FGF13,
ARHGAP27P1, RAD9B, SMIM1, DNAAF8, LINC00319, PRSS21, FAM180A, PICSAR, MPZL2, KRTAP5-2, UBL4A, FBXO31, EMX1, BCL2L15, PHOSPHO1, SIGLEC17P, HELZ2, RRM2B, TTTY15, SLC22A14, RNF113B, ZNF485, MIR137HG, ZNF33B, PGLYRP1,
ARHGAP10, LMX1A, FKBP8, MFSD6L, GZMM, OCIAD2, INTS13, AP5B1, CDC42EP2, ENC1, LOC100132977, DEPTOR, GPR82, FLJ38379, NHSL1, COL11A2, SERPINA1, LOC728100, TEX44, C11orf71, NIBAN3, TRAPPC1, SMCR5, ATP8B3, SYBU,
LRTM3, MYCN, ETV2, GHRLOS, HGD, PLEKHG2, MAP3K11, ZNF689, PITPNM2, KIAA0087, GALNT2, CTRB1, PRKAB1, LOC400553, DOLPP1, C17orf107, VSTM2B, DCAF4L2, NEUROD6, RPL9, GRM1, PLA2G2C, LOC440934, NUDCD1, GPR152,
ZNF703, ZAR1L, OR2L8, CELSR2, EHMT2, KRTAP4-11, EPHA6, PAX5, OR52R1, TMEM102, LCE2D, STK4, GDNF, TRIM71, OR4F3, TNK1, FZD1, SRSF6, TMEM277P, ZNF418, PNPLA7, KIAA0930, OR8J3, RPS9, CTSE,
LRIT1, ADGRG2, WIPF2, SYP, HOXD1, KRTAP21-2, PIN4P1, DLGAP4, ZBTB20-AS1, LOC100132705, C1QTNF6, FUT2, NACC2, ARL6, FAM186B, USH2A, SLC44A5, TACR2, KLK12, TLK1, SOX18, OR51G1, ADRA1A, FLJ23867, NHSL3,
DRD3, SLC17A3, LGI4, SLC5A5, OR4D2, FBXO24, MIDEAS, LINC00847, CCDC163, SACK1A, LCE5A, ZBTB7C-AS2, BRF1, IGSF8, SOFU1, SLC23A3, XTBD1, LOC440292, USP26, CARD18, TMED8, CCL24, PI3, F8, COL9A2,
CLUHP3, DGCR2, FOXRED2, BLOC1S3, SLC25A12, CLCF1, SCGB2A2, CELA1, RAPGEF2, CNFN, MED18, DIAPH1, FIGLA, IGSF9B, UMODL1, INHBA, GPR25, CFAP47

Low expression (434):
UGP2, GPR34, LILRB4, VAMP8, FLI1, SLC40A1, FAM199X, SUMF2, ALOX5, AIF1, SLC7A7, MGAT5, GNG7, LINC00260, PPP1R3G, TLR4, NAGA, ARHGDIB, SH3TC1, FCGR1BP, A2M, SH3BP4, HLA-C, HLA-L, PRCP,
DCPH1, GNG4, TOR4A, ZNF385D, ADRB2, DHRS9, THSD1, TNFAIP3, GNPTG, SLC14A1, CGA, FAM181B, CD40, NFIA, CTSZ, FCGR3A, NT5DC1, EVI2A, HLA-H, HLA-B, ACOT13, IFIT3, HFE, SMCO4, AHCYL1,
ZAP70, PCDH18, ALOX5AP, KLF9, BMS1, MARCHF10, APBB1IP, MYO10, FAM43A, SAMD9, SAMSN1, LOC728819, NDNF, VSIG4, NFKB1, C14orf119, JAG1, P3H2, CD53, SEPTIN2, CFAP44, CHST7, ARHGAP30, PTGS2, AKAP19,
OLR1, IFI6, EEA1, HMBOX1, FCGR1A, ADA, RAP2C, LY75, HIBCH, DMRT1, SPP1, SLCO2B1, GIMAP8, NID1, ENTPD1, CRYAB, CCDC80, SERPINA5, RGS10, GPR17, IRF6, TLR7, HCLS1, NMI, BAG3,
IKZF1, TNFRSF14, AKAP12, UNC5B, MMP2, DOCK8, MYO1F, CSF2RA, CREM, IL12A, CCNY, SLC39A12, SNX8, TFEC, HSD17B14, ANXA11, DENND5A, FGFR1, NAA38, GLCCI1, CRYBB1, TAGAP, CYP4F11, FHL5, SLC7A11,
SIPA1L2, GBP7, ICAM2, XPNPEP3, PDZK1, HLA-G, EML4, TM4SF18, PART1, TTBK2, PLXDC2, CD74, LPAR6, COL8A1, SUPT3H, CCDC88B, PECAM1, DDX60L, PRKCH, RHBDF2, SQOR, ITGAV, ST18, COL28A1, POU6F2,
DRAM1, COBLL1, MAP3K1, MELK, MX1, BACE2, RELL1, BCAN, EGLN3, TMEM204, LCP2, ZEB1, AMDHD1, IFI30, P2RY14, APOC2, GJB6, STX8, ARHGAP6, C1QA, RIMOC1, FGF1, ARHGAP25, LOC100128239, KIAA1671,
CSF1R, TRAF3IP2, KIF12, ZDHHC22, MYLK2, ZMAT3, CLEC18B, TRIP6, SELENOV, ALDH9A1, ENPP6, PAPSS2, HLA-E, FSTL5, HSPA12B, GALM, LYN, ARHGAP31, NBR1, SOCS4, P2RY12, COQ5, USH1G, TMC6, MAOA,
CXCL16, MMP1, ZNF713, COL6A1, LST1, MYO3A, TMT1A, KLHL34, LYPD1, IL18, FLVCR2, TREM2, SMIM10, RIGI, CSAG4, APCDD1, HIPK4, CH25H, TEK, C3, RFESD, PLEKHH2, CMTM6, SLFN11, CD52,
STK17B, SNX29, LAMC1, SLC15A2, AP5M1, ZP1, HEMGN, DTX3L, ADAMTSL2, MILR1, HSPA5, RAB7B, CARMIL1, ANXA9, MARCHF3, ATP2B4, FMO5, ECM1, ABCB1, ADSS1, PIGG, PREX2, NALCN, DNAJC3, COL5A2,
DMD, PLAAT2, EFCC1, GBP4, SNX12, FOXL2, MYOC, MORC4, CD109, EPAS1, CD9, LAT2, CLCN3, WWC3, TXLNB, ENPP3, PLAAT3, HHEX, NOSTRIN, ABCC9, C15orf62, TGFBI, SNHG10, HPR, TPR,
NDRG2, IKBKE, ADAMTS6, VWA1, CLMB, FLJ42393, GIMAP5, FN1, SNCG, PAQR5, HSDL2, ABHD1, DIO2, S100A8, MROH3P, TAMALIN, HLA-J, SERPINF1, CAVIN2, IBTK, TBC1D1, LRRC36, OAZ1, CAVIN1, H2AJ,
PMCH, CX3CR1, LRRC1, POPDC3, STING1, PRKD2, ST6GALNAC2, CYBB, B3GAT2, CYP26A1, INPP5A, EIF1, HPGDS, HLA-A, PTPRQ, MYOT, ITLN1, SLC49A4, MTAP, CD47, LINC00473, CD33, ELOVL7, LINC01549, C4orf33,
TRPC5OS, CTAGE10P, PTPRJ, WDR73, MAN2A1, ALDH8A1, GPC6, CRIPTO3, GM2A, CFAP298, CGNL1, TGFB1, MTUS1, RGMA, PITPNC1, TMBIM6, CHRNA7, A4GALT, DOCK6, DENND1C, ADORA2A, RPS6KA6, RARRES2, LAPTM4B, FBXL13,
ADM, MEGF11, DNAJC1, TSPAN15, CLDN5, ACY3, NEXN, CMTM3, PCDHGB2, LGR6, PSMB8, MGST2, LRRK2, PAMR1, ABCA13, IL4R, TYROBP, ACSL5, TMTC3, MNDA, ID1, UBR2, RPL8, P2RX7, PRICKLE1,
RBPMS, GPR65, MS4A7, SUCNR1, TIMP1, TRPM2, GRP, ARAP1, SERPINH1, UFSP2, SIPA1, SOX10, MYO3B, SP110, CA3, ZNF717, DYNLT5, TCEA1, HIGD2A, ARHGAP12, HLCS, SELENOK, EMCN, DBI, RAB21,
AK7, ATP13A4, SELENOF, UAP1L1, DPP7, LOC283683, CBL, PARVG, MAD2L1, TUBGCP3, C1QB, PTTG1IP, ADK, LDAF1, CYP19A1, ABHD4, PAWR, PLCD1, PRELP, YOD1, MAN1A1, RASL12, PHF11, MYOF, H1-2,
LARP4B, ZDHHC17, GSTM2, ECSCR, GSTM2P1, CMTM7, CASP7, PARP9, NUP43

Gene list: outer CP in midinferior temporal cortex
